# calcium ion regulated lysosome exocytosis

Organism: Xenopus laevis
Source: Gene Ontology annotations
Aspect: biological process
Evidence codes: IEA electronic annotation

The process of secretion by a cell that results in the release of intracellular molecules contained within a lysosome by fusion of the vesicle with the plasma membrane of a cell, induced by a rise in cytosolic calcium-ion levels.

Genes annotated directly (1):
- syt7.L (synaptotagmin 7 L homeolog): acts upstream of or within, IEA

Identifier: GO:1990927
Parent terms: is a calcium-ion regulated exocytosis
